Organism: Homo sapiens
Source: ChEA3 tissue library, innate immunity
Content: genes co-expressed with the factor in samples of this tissue

Co-expressed genes (300):
ZFHX4, FRMD3, GABRB3, SYT9, RFX3, MAGI2, PCYT1B, CDH8, CLASP2, NEK1, TP53BP1, IFT81, SKIDA1, CDO1, PREX2, KIF3A, PYGO1, ZNF532, KLHL23, E2F5, RFTN2, PCDH17, CFAP263, KIAA1549, SETBP1,
GNAI1, SOX4, KATNAL1, FNBP1L, WNK3, RP11-382A20.3, NBEA, LRRC4C, DENND5B, TLCD5, PLEKHG4B, PCDH15, RCN2, ARL10, PPP1R9A, ZNF608, FLRT3, GRIA4, RUFY3, ZNF827, GRIA3, SGCB, FAT3, SCN3A, FZD3,
GNG4, SCRN1, MYEF2, AS3MT, MAP4K4, SMARCA1, CACNA1B, ASXL3, TJP1, PTPN21, ROBO1, FSTL5, NEGR1, KLHL7, FAM171B, MAGI3, TMEFF1, ADGRB3, TMEM47, SARM1, PCDH7, ST8SIA1, CACNG8, GRIN2B, ENAH,
ROBO2, ABI2, LRCH2, LIFR, RP3-403A15.5, ZNF711, SULT1C4, YES1, MAGI1, RHBDL3, SFT2D3, THSD7A, ARK2C, FER, PEG3, DZIP1, KIF21A, LRRC49, CASK, MAP2, FRRS1L, GPC2, AKAP6, SOX11, CXADR,
PDE1C, PDE3A, GPR161, PFN2, PCDHA6, MMP16, PARD3B, CSRNP3, PCDH10, NCKAP1, MID1, IFT38, PNMA2, CRACD, HECW2, MPDZ, MYH10, AFAP1, CLVS2, AFDN, CTNND2, TOX3, MAP1B, EPHA5, ABAT,
MAP6, LHFPL6, PNMA8A, GPM6B, MDGA2, CADPS, MAPK10, KIF5C, TMEM178B, PIK3R3, NFIB, FIGN, ZNF334, MYO16, DPP10, ELAVL2, UNC5D, DACH1, SCHIP1, CEP97, GAB1, GLI3, NLGN1, WNT3, EPB41L4B,
IGFBPL1, PCDHB10, MBOAT2, ADGRL3, AMER2, DDAH1, TTLL7, MICU3, EML5, CNTN1, RCN1, CHGB, SCRN3, VGLL3, DCC, PLEKHG1, CCDC102B, FAT4, KIAA1549L, MYT1L, OGA, CACHD1, PCDHB2, PPFIA2, PPP2R2B,
CNTN4, CBY1, ERBB4, ENOX1, KAZN, TCAF1, PCLO, PGAP1, NSD3, CNTNAP2, DNAJC18, PDZRN3, NOS1AP, TRIM2, TSPAN5, TMEFF2, PLCH1, APP, IGSF3, SDK1, ANK2, RAB3C, DENND2A, MAP9, PAK3,
NOL4, TMEM200C, NRG3, PSIP1, SRGAP3, NOVA2, SPTBN1, ZIC3, ZNF536, GOLGA2P10, CRISPLD1, SOX9, STOX2, TENM1, SCN3B, AP2B1, LRP2, ARMCX4, ADGRL2, POU3F4, NEO1, PLXNB1, RELN, CACNA2D1, GABRA2,
TENM2, CNTNAP3B, MACROD2, DCX, CDC42BPA, NCBP2, TSPAN6, COL4A5, KIF5A, FAXC, EFNB2, KIF1B, CECR2, CSMD2, SLC35F1, CAV2, NOVA1, HNRNPDL, RSF1, CACNA1H, AKT3, PARD3, TENM3, PAX3, SCN2A,
PRICKLE2, CDH2, HIP1R, EPHA7, NFIA, LRRC7, PLCXD3, SRCIN1, SLAIN1, DLG2, GAREM1, NCAM2, SOX1, KIAA0408, BCL9, NMNAT2, LIPG, CXXC4, RUNX1T1, MCF2L, PPP1R3C, PCDHA11, FSD1, LRP6, DLG5,
POU3F2, HACE1, PTPRD, PLCB1, SEMA6A, LRP4, CASC3, MEGF10, SERTAD4, KALRN, CNTN2, ZIC1, WNT7A, SLC12A2, PTPRZ1, MYO5B, MATR3, GRID2, UNC5C, GPRASP3, ZEB1, RBFOX2, CAMK4, ADCY1, DBN1

Transcription factor: ZFPM2 (zinc finger protein, FOG family member 2)
